Organism: Danio rerio
Source: Gene Ontology annotations
Aspect: molecular function
Evidence codes: IBA biological aspect of ancestor

Genes annotated directly (1):
- nopchap1 (NOP protein chaperone 1): enables, IBA

GO term: box C/D methylation guide snoRNP complex binding
Binding to a box C/D methylation guide snoRNP complex.
Identifier: GO:0062064
Parent terms: is a snoRNP binding
